GO term: negative regulation of interleukin-5 production
Species: Bos taurus
Database: Gene Ontology annotations
Description: Any process that stops, prevents, or reduces the frequency, rate, or extent of interleukin-5 production.
Identifier: GO:0032714
Synonyms: down regulation of interleukin-5 production; down-regulation of interleukin-5 production; downregulation of interleukin-5 production; negative regulation of IL-5 production
Parent terms: is a negative regulation of cytokine production; is a regulation of interleukin-5 production
Regulates: negatively regulates interleukin-5 production
Aspect: biological process
Evidence codes: IEA electronic annotation

Genes annotated directly (2):
- LEF1 (lymphoid enhancer binding factor 1): involved in, IEA
- TNFRSF21 (TNF receptor superfamily member 21): involved in, IEA
